# Small Ovary MP:0001127

Organism: Mus musculus
Source: Enrichr library MGI Mammalian Phenotype Level 4 2024
Set type: genes associated with a phenotype
Resource: http://www.informatics.jax.org/

Genes (120):
Acox1, Ahr, Asah1, Atm, Bmi1, Brca2, C1ORF146, Cbx2, Cdk4, Cftr, Cga, CGB1, Clpp, Cnot7, Cpeb3, Cyp27b1, DAZ1, Dazap1, Dmc1, Dnd1, Drd2, Edn2, Elavl2, Ewsr1, Exo1,
Ezhip, Faap100, Faap20, Fanca, Fancc, Fancd2, Fancg, Fancl, Figla, Fmr1, Foxc1, Foxl2, Foxn1, Foxr1, Fshb, Fshr, Fzd1, Gadd45g, Gata4, Gdf9, Gja1, Gmnc, Gnpat, Gnrh1, Gnrhr,
Hmga2, Inhba, Irs2, Kash5, Kif18a, Kiss1, Kiss1r, Kit, Kitl, Lfng, Lhcgr, Lipc, Mad2l2, Mcm8, Meiob, Meioc, Midn, Mlh1, MORC2, Msh4, Msh5, Mst1r, Nanos3, Nhlh2, Nos3,
Notum, Npc1, Npr2, Nr2c2, Otx1, Pappa, Postn, PRDM7, Prop1, Ptgs2, Pth2, Rab39b, Ranbp9, Rec8, Rnf135, Sgpl1, Sirt1, Six6, Sod1, Sox3, Spata22, Spo11, Stk35, Sun1, Syce1,
Syce2, Syce3, Taf4b, Tbpl2, Tet1, Tex12, Tial1, Tmco1, Trip13, Ubb, Wdr11, Wt1, Wwox, Ybx2, Ythdc2, Zcchc8, Zfp296, Zglp1, Zmynd11, Zp3
